Organism: Mus musculus
Source: miEAA, GO Annotations indirect mature

microRNAs (3):
- mmu-miR-301b-3p
- mmu-miR-17-5p
- mmu-miR-335-5p

microRNA set: protein localization to chromosome, centromeric region (GO:0071459)
